Organism: Mus musculus
Source: miEAA, miRTarBase mature

microRNAs (2):
- mmu-miR-190a-5p
- mmu-miR-9-5p

microRNA set: Guk1
